Disease: Lipoprotein Glomerulopathy
Species: Homo sapiens
Database: Rat Genome Database disease ontology annotations
Identifier: DOID:9008549
Synonyms: LPG
Parent terms: is a kidney disease
Evidence codes: EXP inferred from experiment; IAGP association of genotype and phenotype; IMP mutant phenotype

Genes annotated directly (1):
- APOE (apolipoprotein E): EXP from CTD PMID:10432380; IAGP from ClinVar; IAGP from OMIM; 9 more
